Disease: Gorham's disease
Species: Rattus norvegicus
Database: Rat Genome Database disease ontology annotations
Description: A syndrome that is characterized by bone loss (osteolysis) which is often associated with swelling or abnormal blood vessel growth (angiomatous proliferation). Bone loss can occur in just one bone or spread to soft tissue and adjacent bones.
Identifier: DOID:4837
Synonyms: diffuse cystic angiomatosis of bone; disappearing bone disease; essential osteolyses; essential osteolysis; Gorham Disease; Gorham-Stout Disease
Parent terms: is a bone development disease; is a syndrome; is a Osteolysis
Evidence codes: ISO sequence orthology

Genes annotated directly (1):
- Lemd3 (LEM domain containing 3): ISO from ClinVar PMID:25741868
